Organism: Homo sapiens
Source: miEAA, HMDD precursor

microRNAs (16):
hsa-mir-1-1, hsa-mir-1-2, hsa-mir-106a, hsa-mir-133a-1, hsa-mir-203a, hsa-mir-206, hsa-mir-214, hsa-mir-22, hsa-mir-27a, hsa-mir-29a, hsa-mir-29b-1, hsa-mir-29b-2, hsa-mir-29c, hsa-mir-34c, hsa-mir-378a, hsa-mir-411

microRNA set: Rhabdomyosarcoma
